Increased Circulating Leptin Level MP:0005669
Mus musculus, Enrichr library MGI Mammalian Phenotype Level 4 2024

Set type: genes associated with a phenotype
Resource: http://www.informatics.jax.org/

Genes (99):
- a (nonagouti)
- Adipor1 (adiponectin receptor 1)
- Adra1b (adrenergic receptor, alpha 1b)
- Akr1b10 (aldo-keto reductase family 1, member B10)
- Alkbh7 (alkB homolog 7)
- Alms1 (ALMS1, centrosome and basal body associated)
- Alox5 (arachidonate 5-lipoxygenase)
- Angptl6 (angiopoietin-like 6)
- Ankrd26 (ankyrin repeat domain 26)
- Apmap (adipocyte plasma membrane associated protein)
- ATP5MF-PTCD1
- Bbs1 (Bardet-Biedl syndrome 1)
- Bbs10 (Bardet-Biedl syndrome 10)
- Bbs2 (Bardet-Biedl syndrome 2)
- Bbs4 (Bardet-Biedl syndrome 4)
- Brd2 (bromodomain containing 2)
- Brs3 (bombesin-like receptor 3)
- C1qtnf9 (C1q and tumor necrosis factor related protein 9)
- Ccdc80 (coiled-coil domain containing 80)
- CCL13
- Cdkal1 (CDK5 regulatory subunit associated protein 1-like 1)
- Ceacam1 (CEA cell adhesion molecule 1)
- Clock (clock circadian regulator)
- Cpe (carboxypeptidase E)
- Crebbp (CREB binding protein)
- Crh (corticotropin releasing hormone)
- Csf2 (colony stimulating factor 2 (granulocyte-macrophage))
- Ctf1 (cardiotrophin 1)
- Cyp19a1 (cytochrome P450, family 19, subfamily a, polypeptide 1)
- Drd3 (dopamine receptor D3)
- Esr1 (estrogen receptor 1 (alpha))
- Fabp2 (fatty acid binding protein 2, intestinal)
- Ffar4 (free fatty acid receptor 4)
- Fgf21 (fibroblast growth factor 21)
- Fto (FTO alpha-ketoglutarate dependent dioxygenase)
- Ghr (growth hormone receptor)
- Gnas (GNAS complex locus)
- Gpr26 (G protein-coupled receptor 26)
- Gpr61 (G protein-coupled receptor 61)
- Gucy2c (guanylate cyclase 2c)
- Hdc (histidine decarboxylase)
- Helz2 (helicase with zinc finger 2, transcriptional coactivator)
- Hint2 (histidine triad nucleotide binding protein 2)
- Hrh1 (histamine receptor H1)
- Hrh3 (histamine receptor H3)
- Htr2c (5-hydroxytryptamine (serotonin) receptor 2C)
- Il11 (interleukin 11)
- Il1r1 (interleukin 1 receptor, type I)
- Irs2 (insulin receptor substrate 2)
- Kdm3a (lysine (K)-specific demethylase 3A)
- Lep (leptin)
- Lepr (leptin receptor)
- Lif (leukemia inhibitory factor)
- Lnpep (leucyl/cystinyl aminopeptidase)
- Lztfl1 (leucine zipper transcription factor-like 1)
- Mc3r (melanocortin 3 receptor)
- Mc4r (melanocortin 4 receptor)
- Mkks (McKusick-Kaufman syndrome)
- Ncoa1 (nuclear receptor coactivator 1)
- Ncoa3 (nuclear receptor coactivator 3)
- Neil1 (nei endonuclease VIII-like 1 (E. coli))
- Nmu (neuromedin U)
- Nos3 (nitric oxide synthase 3, endothelial cell)
- Npffr2 (neuropeptide FF receptor 2)
- Npy1r (neuropeptide Y receptor Y1)
- Npy5r (neuropeptide Y receptor Y5)
- Ntrk2 (neurotrophic tyrosine kinase, receptor, type 2)
- Nucks1 (nuclear casein kinase and cyclin-dependent kinase substrate 1)
- Oma1 (OMA1 zinc metallopeptidase)
- Osmr (oncostatin M receptor)
- Otp (orthopedia homeobox)
- Pcsk1 (proprotein convertase subtilisin/kexin type 1)
- Pik3ca (phosphatidylinositol-4,5-bisphosphate 3-kinase catalytic subunit alpha)
- Plin1 (perilipin 1)
- Plscr3 (phospholipid scramblase 3)
- Pnpla2 (patatin-like phospholipase domain containing 2)
- Pomc (pro-opiomelanocortin-alpha)
- Pparg (peroxisome proliferator activated receptor gamma)
- Ppp1r3c (protein phosphatase 1, regulatory subunit 3C)
- Prdx5 (peroxiredoxin 5)
- Prep (prolyl endopeptidase)
- Prox1 (prospero homeobox 1)
- Ptgs2 (prostaglandin-endoperoxide synthase 2)
- Pyy (peptide YY)
- Rai1 (retinoic acid induced 1)
- Sat1 (spermidine/spermine N1-acetyl transferase 1)
- Cd36 (CD36 molecule)
- Selenom (selenoprotein M)
- Serpina12 (serine (or cysteine) peptidase inhibitor, clade A (alpha-1 antiproteinase, antitrypsin), member 12)
- Sim1 (single-minded family bHLH transcription factor 1)
- Snap25 (synaptosomal-associated protein 25)
- Sqstm1 (sequestosome 1)
- Sstr5 (somatostatin receptor 5)
- Steap4 (STEAP family member 4)
- Thra (thyroid hormone receptor alpha)
- THUMPD3-AS1
- Ubb (ubiquitin B)
- Wdtc1 (WD and tetratricopeptide repeats 1)
- Zeb1 (zinc finger E-box binding homeobox 1)
